Compound: PD231859
Species: Homo sapiens
Database: Probes & Drugs

Targets (8):
- ALDH1A1 (aldehyde dehydrogenase 1 family member A1): biochemical pActivity 4.55
- AMPC: biochemical pActivity 6.15
- GAA (alpha glucosidase): biochemical pActivity 4.47
- GLA (galactosidase alpha): biochemical pActivity 5.25
- HPGD (15-hydroxyprostaglandin dehydrogenase): biochemical pActivity 4.55
- KDM4E (lysine demethylase 4E): biochemical pActivity 5.5
- LMNA (lamin A/C): biochemical pActivity 6.45
- USP2 (ubiquitin specific peptidase 2): biochemical pActivity 4.6
